Structure: VB6
Species: Caenorhabditis elegans
Database: WormBase anatomy annotations
Description: Ventral cord motor neuron, innervates ventral body muscles
Identifier: WBbt:0004633
Parent terms: is a ventral cord neuron; is a VB neuron

Genes expressed here (17):
- del-1 (Amiloride-sensitive sodium channel subunit alpha;Degenerin del-1): WBPaper00051453 | enriched, WBPaper00066550
- cho-1 (High-affinity choline transporter 1): WBPaper00049020
- ceh-12 (Homeobox domain-containing protein;Homeobox protein ceh-12): WBPaper00029115; WBPaper00060123 | enriched, WBPaper00061651
- ace-2 (Carboxylic ester hydrolase): WBPaper00049020
- cfi-1 (AT-rich interactive domain-containing protein cfi-1): WBPaper00051453 | enriched, WBPaper00066550
- unc-6 (Netrin unc-6): WBPaper00002378 | enriched, WBPaper00066550
- acr-5 (Acetylcholine receptor subunit alpha-type acr-5): WBPaper00060815
- exc-7 (RRM domain-containing protein): WBPaper00058767 | enriched, WBPaper00061651; WBPaper00066550
- unc-3 (Transcription factor unc-3): WBPaper00059042
- flp-3 (TPLGTMRF-amide): WBPaper00060815
- acr-2 (Acetylcholine receptor subunit beta-type acr-2): WBPaper00060815
- lin-41 (Protein lin-41): WBPaper00061922
- pag-3 (Zinc finger protein GFI1 homolog pag-3): WBPaper00002800; WBPaper00005229
- unc-17 (Vesicular acetylcholine transporter unc-17): WBPaper00049020 | enriched, WBPaper00061651; WBPaper00066550
- lin-39 (Homeobox protein lin-39): WBPaper00059042; WBPaper00060123; WBPaper00062521 | enriched, WBPaper00066550
- bnc-1 (Basonuclin zinc finger protein homolog): WBPaper00051453 | enriched, WBPaper00061651; WBPaper00066550
- dbl-1 (Protein dbl-1): WBPaper00003401

Genes expressed here: WBPaper00060123 (20):
- ceh-38 (Homeobox protein ceh-38;One cut domain family member)
- ceh-74 (Homeobox domain-containing protein)
- ceh-89 (Homeodomain-only protein)
- ceh-82 (Homeobox domain-containing protein)
- zfh-2 (Zinc Finger and Homeobox;Zinc finger homeobox protein 4;Zinc finger protein)
- nsy-7 (Transcription factor nsy-7)
- ceh-44 (Homeobox protein cut-like ceh-44)
- vab-3 (Paired box protein 6 homolog)
- ceh-41 (Homeobox domain-containing protein)
- ceh-20 (Homeobox protein ceh-20)
- ceh-39 (Homeobox protein ceh-39)
- ceh-48 (One cut domain family member)
- ceh-88 (Homeobox domain-containing protein)
- ceh-58 (Homeobox domain-containing protein)
- unc-62 (Homeobox protein unc-62)
- ceh-21 (Homeobox protein ceh-21)
- ceh-100 (Homeobox domain-containing protein)
- ceh-30 (Homeobox protein ceh-30)
- mab-5 (Homeobox protein mab-5)
- ceh-18 (Homeobox protein ceh-18;POU domain protein)

Genes expressed here: enriched, WBPaper00061651 (145):
acly-1, aip-1, aldo-1, aqp-7, azin-1, blos-2, C01C4.3, C05C12.6, C24A3.2, C30E1.9, C37C3.2, C53C7.5, ccb-1, cdka-1, cebp-1, cgp-1, chdp-1, cka-2, clip-1, cpx-1, crt-1, dars-1, dhs-17, dnj-13, drap-1,
eat-6, eef-1A.2, enol-1, F08D12.12, F08G5.3, F14B4.1, F17C11.11, F22B5.4, F26H9.5, F40A3.4, F41B4.3, F45E1.1, F53C3.4, F53C3.6, F54E4.4, F58B3.6, fat-1, flp-11, flp-18, flp-9, frm-1, ftt-2, gem-4, glb-22, gpd-2,
hil-2, hil-3, his-72, hmg-1.1, hsp-1, hsp-110, hsp-16.11, hsp-16.2, hsp-16.41, hsp-3, hsp-4, hsp-90, hxk-1, ipgm-1, K07C11.7, K09F6.10, K09F6.13, K09F6.9, kpc-1, ldh-1, lec-3, lep-5, let-70, lgg-1, linc-7,
M04F3.4, mbf-1, mdh-1, mdt-26, mec-1, mec-12, MTCE.7, mvk-1, nanp-1, ND6, nra-1, nssp-12, nssp-21, nssp-78, oaz-1, oig-5, pab-2, pan-1, par-5, pck-1, pdi-3, pdi-6, pgk-1, pygl-1, R107.5,
rab-3, ran-1, ric-4, rilp-1, rop-1, rplp-0, scp-1, slfl-5, snap-1, sod-4, soem-1, spc-1, ssb-1, T01C1.4, T19C3.3, T28D6.5, tba-2, tbb-2, tent-5, tos-1, tpi-1, ttll-12, twk-29, twk-48, txt-13,
ubq-1, ubql-1, unc-1, unc-108, unc-116, unc-44, unc-69, unc-76, unc-80, vps-60, xbp-1, Y119C1B.3, Y43F8B.2, Y53F4B.14, Y53F4B.51, Y55B1BR.6, ZC155.2, zig-8, zip-2, ZK287.1

Genes expressed here: enriched, WBPaper00061651; WBPaper00066550 (50):
snb-1, F52A8.3, asic-1, DH11.5, W02C12.2, nlp-9, zyx-1, snt-1, twk-30, C35B1.2, F38B6.2, F35A5.8, F38B6.17, madd-4, unc-13, gar-2, mihp-1, his-24, pfk-1.1, dap-1, twk-43, hsp-70, nrx-1, nlp-21, tsp-7,
F47D12.3, VM106R.1, F43C9.2, twk-46, jnk-1, unc-41, ZK622.5, nlp-58, hex-1, gpr-158, F55C12.4, twk-49, mfsd-6, gpc-2, vnut-1, dmsr-2, lgc-31, W05H12.1, C13A2.12, nlp-71, cle-1, nlp-15, lin-15B, lin-15A, nep-21

Genes expressed here: enriched, WBPaper00066550 (185):
acox-1.5, acr-15, acs-2, B0361.4, bar-1, ben-1, bug-1, C01F1.6, C04E6.7, C08G9.1, C09G1.4, C11H1.7, C18A11.1, C26D10.6, C44B11.6, C44H4.6, C47E12.12, C47E8.3, C54G7.1, cal-2, calm-1, ccep-135, cdh-1, cest-19, cla-1,
clh-2, cls-3, cnnm-3, crb-3, cutl-17, cutl-19, D2085.7, dmsr-4, dmsr-5, dnj-5, dop-3, egl-10, egl-30, ercc-1, F02A9.1, F02A9.7, F08F3.1, F13E9.11, F14B6.2, F19C6.3, F26A3.4, F26F12.3, F29B9.12, F35H12.1, F36G3.2,
F39E9.7, F43G6.4, F46C8.3, F47F2.1, F47G4.4, F54E4.3, F57B1.5, F57B7.2, F58F9.1, F59B8.1, far-1, far-2, feh-1, flp-16, frpr-13, gcy-12, glb-2, glb-7, gnrr-4, gta-1, H10E21.5, H35B03.1, hecw-1, hum-1, ina-1,
K01F9.2, K03H6.5, K09E4.4, K11H12.7, kin-1, kvs-1, kvs-2, lact-5, lelo-2, lgc-46, lgc-57, linc-25, linc-35, lron-3, M03E7.1, M03F8.6, marc-5, mbl-1, mca-3, mgl-3, mig-1, nca-2, ncam-1, ncx-2, nep-11,
nlp-14, npr-37, npr-43, nssp-11, nssp-19, nssp-20, nssp-57, nssp-70, pck-2, pde-4, pdfr-1, pezo-1, pfkb-1.2, phac-1, pmp-3, pqn-52, prk-1, pxd-1, R04E5.8, R13H4.5, ret-1, rfip-1, rgs-4, rpl-17, rpy-1,
rskd-1, sax-7, sca-1, seb-3, slc-17.2, slo-2, sng-1, sos-1, sto-6, sulp-2, syg-2, T02E1.8, T05H10.8, T10C6.7, T13H5.1, T14B4.8, T15B12.1, T19C4.5, T23F2.3, T28B8.1, tag-180, tag-68, tbc-17, tlk-1, tlp-1,
tns-1, tol-1, tpst-1, tre-2, trhr-1, trp-1, ttbk-7, twk-13, twk-35, twk-40, twk-7, unc-112, unc-2, unc-53, unc-54, unc-58, unc-77, vab-1, vab-23, vab-8, vab-9, W02B8.1, W06F12.2, Y18H1A.18, Y32F6A.4,
Y46D2A.1, Y53F4B.45, Y54E2A.10, Y67D8C.9, Y76B12C.9, Y97E10C.1, zig-10, ZK1320.13, zoo-1, ztf-26
